carnitine metabolic process (GO:0009437)
Mus musculus, miEAA, GO Annotations indirect mature

microRNAs (5):
- mmu-miR-149-5p
- mmu-miR-19a-3p
- mmu-miR-19b-3p
- mmu-miR-340-5p
- mmu-miR-669n
